# autosomal recessive optic atrophy, OPA7 type

Organism: Homo sapiens
Source: GenCC gene-disease validity submissions

Genes (1):
- TMEM126A (transmembrane protein 126A): limited (autosomal recessive, Ambry Genetics); definitive (autosomal recessive, ClinGen) PMID:19327736 PMID:20405026; strong (autosomal recessive, Labcorp Genetics (formerly Invitae)) PMID:19327736 PMID:20405026; supportive (autosomal recessive, Orphanet) PMID:19327736 PMID:22815638; 1 more

Identifier: MONDO:0013069
